glutathione catabolic process
Saccharomyces cerevisiae S288C, Gene Ontology annotations

The chemical reactions and pathways resulting in the breakdown of glutathione, the tripeptide glutamylcysteinylglycine, which acts as a coenzyme for some enzymes and as an antioxidant in the protection of sulfhydryl groups in enzymes and other proteins.

Identifier: GO:0006751
Synonyms: glutathione breakdown; glutathione catabolism; glutathione degradation
Parent terms: is a glutathione metabolic process; is a modified amino acid catabolic process; is a sulfur compound catabolic process
Aspect: biological process
Evidence codes: IBA biological aspect of ancestor; IDA direct assay; IEA electronic annotation; IMP mutant phenotype; RCA reviewed computational analysis

Genes annotated directly (6):
- DUG2 (glutamine amidotransferase subunit DUG2): involved in, IMP PMID:17179087; IDA PMID:22277648; IMP PMID:22277648; IEA; 1 more
- GCG1 (gamma-glutamylcyclotransferase): involved in, IDA PMID:23070364; IMP PMID:23070364; IEA; IBA
- DUG1 (metallodipeptidase): involved in, IMP PMID:17179087; RCA
- OXP1 (5-oxoprolinase): involved in, IBA
- ECM38 (gamma-glutamyltransferase): involved in, IMP PMID:11672438; IEA; IBA; RCA
- DUG3 (glutamine amidotransferase subunit DUG3): involved in, IMP PMID:17179087; IDA PMID:22277648; IMP PMID:22277648; IBA

Complexes and other annotated entities (1):
- Glutathione hydrolase complex: involved in, IDA PMID:22277648
